Organism: Homo sapiens
Source: miEAA, NPInter mature

microRNAs (63):
hsa-miR-105-3p hsa-miR-106a-3p hsa-miR-1178-3p hsa-miR-124-3p hsa-miR-1252-5p hsa-miR-125b-2-3p hsa-miR-1271-5p hsa-miR-1275 hsa-miR-129-2-3p hsa-miR-1323 hsa-miR-144-3p hsa-miR-155-3p hsa-miR-16-2-3p hsa-miR-182-3p hsa-miR-1914-3p hsa-miR-192-3p hsa-miR-195-3p hsa-miR-200a-3p hsa-miR-204-5p hsa-miR-2115-3p hsa-miR-223-3p hsa-miR-3074-3p hsa-miR-30a-3p hsa-miR-30b-3p hsa-miR-30d-3p
hsa-miR-30e-3p hsa-miR-3136-5p hsa-miR-3143 hsa-miR-3154 hsa-miR-3184-5p hsa-miR-323a-3p hsa-miR-329-3p hsa-miR-335-3p hsa-miR-338-3p hsa-miR-33a-3p hsa-miR-361-3p hsa-miR-365a-3p hsa-miR-383-5p hsa-miR-423-3p hsa-miR-425-3p hsa-miR-4257 hsa-miR-4261 hsa-miR-4278 hsa-miR-4307 hsa-miR-450b-3p hsa-miR-452-3p hsa-miR-485-3p hsa-miR-506-3p hsa-miR-513b-5p hsa-miR-514a-3p
hsa-miR-514b-3p hsa-miR-548a-3p hsa-miR-548e-3p hsa-miR-548f-3p hsa-miR-548o-3p hsa-miR-557 hsa-miR-582-3p hsa-miR-618 hsa-miR-625-3p hsa-miR-628-3p hsa-miR-875-3p hsa-miR-892a hsa-miR-96-3p

microRNA set: HDAC9
